Organism: Homo sapiens
Source: Harmonizome dataset GO Cellular Component Annotations 2015
Set type: cellular component

Genes (1046):
AADAC, ABCB9, ABCC6, ABCD4, ABCG1, ACER1, ACER3, ACSL1, ACSL3, ACSL4, ACSL5, ACSL6, ADAM10, ADAMTS13, ADAMTS5, ADAMTS7, ADAMTSL1, ADAMTSL4, AGMO, AGPAT1, AGPAT2, AGPAT3, AGPAT4, AGPAT5, AGTRAP,
AKAP6, ALDH3A2, ALG1, ALG10, ALG11, ALG12, ALG13, ALG14, ALG2, ALG3, ALG5, ALG6, ALG8, ALG9, ALOX5AP, AMFR, ANKLE2, ANKRD13C, ANKS4B, ANO5, ANTXR2, ANXA7, APH1A, APOA1, APOA2,
APOB, APOL2, ARHGAP32, ARL6IP1, ARL6IP5, ARMC10, ARSA, ARSB, ARSD, ARSF, ARSG, ARSH, ARSI, ARSJ, ARSK, ARSL, ART1, ARV1, ASPH, ASPNAT, ATF6, ATF6B, ATG14, ATG5, ATG9A,
ATL1, ATL2, ATL3, ATP10A, ATP10B, ATP10D, ATP11C, ATP13A1, ATP13A4, ATP2A1, ATP2A2, ATP2A3, AUP1, AWAT1, AWAT2, B2M, B3GLCT, BAX, BCAP29, BCAP31, BCHE, BCL2, BET1, BFAR, BNIP1,
BOK, BSCL2, C19orf12, C3orf52, CALHM1, CALR, CALR3, CALU, CAMK2B, CAMK2D, CAMK2G, CANT1, CANX, CAPN2, CARD19, CASP4, CASQ1, CASQ2, CD4, CD74, CDIPT, CDKAL1, CDS1, CEPT1, CERCAM,
CERS1, CERS2, CERS3, CERS4, CERS5, CERS6, CERT1, CES1, CES2, CES3, CFP, CFTR, CH25H, CHERP, CISD2, CKAP4, CLGN, CLN3, CLN6, CLN8, CLSTN1, CLSTN2, CLSTN3, CNIH1, CNIH2,
CNPY3, COL10A1, COL11A1, COL11A2, COL12A1, COL13A1, COL14A1, COL15A1, COL16A1, COL17A1, COL18A1, COL19A1, COL1A1, COL1A2, COL20A1, COL21A1, COL22A1, COL23A1, COL24A1, COL25A1, COL26A1, COL27A1, COL28A1, COL2A1, COL3A1,
COL4A1, COL4A2, COL4A3, COL4A4, COL4A5, COL4A6, COL5A1, COL5A2, COL5A3, COL6A1, COL6A2, COL6A3, COL7A1, COL8A1, COL8A2, COL9A1, COL9A2, COL9A3, COLGALT1, COLGALT2, CPT1C, CREB3, CREB3L1, CREB3L2, CREB3L3,
CREB3L4, CRTAP, CSPG5, CTDNEP1, CYB5A, CYB5R3, CYBA, CYP17A1, CYP19A1, CYP1A1, CYP1A2, CYP1B1, CYP21A2, CYP26A1, CYP26B1, CYP26C1, CYP2A13, CYP2A6, CYP2A7, CYP2B6, CYP2C18, CYP2C19, CYP2C8, CYP2C9, CYP2D6,
CYP2E1, CYP2F1, CYP2J2, CYP2R1, CYP2S1, CYP2U1, CYP2W1, CYP39A1, CYP3A4, CYP3A43, CYP3A5, CYP3A7, CYP46A1, CYP4A11, CYP4A22, CYP4B1, CYP4F11, CYP4F12, CYP4F2, CYP4F22, CYP4F3, CYP4F8, CYP4V2, CYP4X1, CYP4Z1,
CYP51A1, CYP7A1, CYP7B1, CYP8B1, DAD1, DCSTAMP, DDN, DDOST, DDRGK1, DEGS1, DEGS2, DERL1, DERL2, DERL3, DGAT1, DGAT2, DGAT2L6, DHCR24, DHCR7, DHDDS, DHRS3, DHRS4, DHRS7B, DHRS7C, DHRS9,
DIO1, DIPK1A, DIPK1B, DIPK1C, DLG1, DMPK, DNAJA1, DNAJB11, DNAJB14, DNAJB9, DNAJC1, DNAJC10, DNAJC14, DNAJC3, DOLK, DOLPP1, DPAGT1, DPM1, DPM2, DPM3, DRD1, DST, DTNBP1, DUOXA1, DUOXA2,
EBP, EBPL, EDA, EDEM1, EDEM2, EDEM3, EDN1, EGFR, EI24, EIF2AK3, EIF5A, EIF5A2, EIF5AL1, ELOVL1, ELOVL2, ELOVL3, ELOVL4, ELOVL5, ELOVL6, ELOVL7, EMC1, EMC10, EMC2, EMC3, EMC4,
EMC6, EMC7, EMC8, EMC9, ENTPD2, EOGT, EPHX1, ERAP1, ERAP2, ERG28, ERGIC1, ERGIC2, ERGIC3, ERLEC1, ERLIN1, ERLIN2, ERMARD, ERMP1, ERN1, ERN2, ERO1A, ERO1B, ERP27, ERP29, ERP44,
ESYT1, ESYT2, ESYT3, EVA1A, EXT1, EXT2, EXTL1, EXTL2, EXTL3, F10, F2, F7, F9, FA2H, FADS1, FADS2, FADS3, FAF1, FAF2, FAR2, FDFT1, FITM1, FITM2, FKBP10, FKBP11,
FKBP14, FKBP1A, FKBP1B, FKBP2, FKBP3, FKBP4, FKBP5, FKBP6, FKBP7, FKBP8, FKBP9, FKBPL, FLT3, FMN2, FMO1, FMO2, FMO3, FMO4, FMO5, FOXRED2, FXYD3, G6PC1, G6PC2, G6PC3, GANAB,
GAS6, GBA2, GBF1, GCG, GET1, GGCX, GHRL, GIMAP1, GIP, GJA1, GJB1, GJC1, GOSR2, GPAA1, GPAT3, GPAT4, GPER1, GPR37, GPSM1, GPX7, GPX8, GRIA1, GRIA2, GRM6, GSG1,
GUCY2C, H6PD, HACD1, HACD2, HACD3, HACD4, HERPUD1, HHAT, HHATL, HLA-DPA1, HLA-DPB1, HLA-DQA2, HLA-DQB1, HLA-DQB2, HLA-DRA, HLA-DRB1, HLA-DRB3, HLA-DRB4, HLA-DRB5, HLA-E, HLA-F, HLA-G, HM13, HMGCLL1, HMGCR,
HMOX1, HMOX2, HPN, HRC, HSD11B1, HSD17B12, HSD17B2, HSD17B3, HSD17B7, HSD3B1, HSD3B2, HSD3B7, HSP90B1, HSPA5, HTRA2, HYOU1, ICMT, IER3IP1, IKBIP, IL15RA, ILDR2, INS, INSIG1, INSIG2, IRAG1,
IRAG2, ITPR1, ITPR2, ITPR3, JAGN1, JKAMP, JPH1, JPH2, JPH3, JPH4, JSRP1, KCNA2, KCND3, KCNK2, KDELR1, KDELR2, KDELR3, KDSR, KLHL14, KLHL41, KPNB1, KRTCAP2, KSR1, KTN1, LCLAT1,
LCTL, LMAN1, LMAN2, LMAN2L, LMF1, LMF2, LNPK, LPCAT1, LPCAT2, LPCAT3, LPCAT4, LPGAT1, LPIN1, LPIN2, LPIN3, LRAT, LRIT1, LRIT3, LRPAP1, LRRC59, LRRC8C, LRRC8D, LSS, LTC4S, MAGT1,
MAN1B1, MAP3K5, MAPK8IP1, MARCHF1, MARCHF2, MARCHF5, MARCHF6, MBOAT1, MBOAT2, MBOAT4, MBOAT7, MBTPS1, MEST, MFSD2A, MGLL, MGST1, MGST2, MGST3, MIA2, MIA3, MINPP1, MLANA, MLEC, MMGT1, MMP23B,
MMP27, MOGAT1, MOGAT2, MOGAT3, MOGS, MOXD1, MPDU1, MPPE1, MR1, MRAP, MRAP2, MSMO1, MTDH, MTOR, MTTP, MX1, MYDGF, MYRF, MZB1, NAT8, NAT8B, NCLN, NDRG4, NECAB3, NFE2L1,
NOMO2, NOS1, NOS1AP, NOTCH1, NOTCH2, NOTCH3, NOTCH4, NOX4, NR3C2, NRROS, NSDHL, NTF4, NUP210, NUS1, OCA2, ORMDL1, ORMDL2, ORMDL3, OS9, OSBPL3, OSBPL5, OSBPL6, OSBPL7, OST4, OSTC,
OTOF, P3H1, P3H2, P3H3, P4HA1, P4HA2, P4HA3, P4HB, P4HTM, PACS2, PANX1, PARP16, PCYT1A, PCYT1B, PCYT2, PDCD6, PDCD6IP, PDGFA, PDGFB, PDGFC, PDGFD, PDIA2, PDIA3, PDIA4, PDIA5,
PDIA6, PEMT, PEX16, PGAP1, PGAP2, PGAP3, PGRMC1, PI4KB, PIEZO1, PIGA, PIGB, PIGC, PIGF, PIGG, PIGH, PIGK, PIGL, PIGM, PIGN, PIGO, PIGP, PIGQ, PIGS, PIGT, PIGU,
PIGV, PIGW, PIGX, PIGY, PIGZ, PIP4K2B, PITPNB, PITPNM1, PJA2, PKD2, PKMYT1, PLA2G2A, PLA2G4A, PLA2G4C, PLAUR, PLD1, PLD2, PLD3, PLD4, PLN, PLOD1, PLOD2, PLOD3, PLP2, PLPP7,
PMEL, PML, PNPLA2, PNPLA3, PNPLA6, PNPLA8, POFUT2, POGLUT1, POGLUT2, POGLUT3, POM121, POMGNT2, POMK, POMT1, POMT2, POR, PORCN, PPIB, PPM1L, PPP1R15A, PREB, PRKCSH, PROC, PROS1, PROZ,
PSEN1, PSEN2, PSENEN, PSKH1, PTDSS1, PTDSS2, PTGDS, PTGES, PTGFRN, PTGIS, PTGS1, PTGS2, PTPN1, PTPN5, PTPRN2, PYURF, RAB10, RAB18, RAB1A, RAB1B, RAB21, RAB2A, RAB2B, RAB35, RAB3GAP1,
RAB9A, RASGRF2, RASGRP1, RCE1, RCN1, RCN2, RCN3, RDH10, RDH11, RDH14, RDH16, RDH5, REEP1, REEP2, REEP3, REEP4, REEP6, RESP18, RETSAT, RFT1, RHBDD1, RHBDF1, RHBDF2, RHEB, RHO,
RIC3, RINT1, RNASET2, RNF103, RNF121, RNF13, RNF133, RNF139, RNF170, RNF175, RNF180, RNF185, RNF43, RNF5, RP9, RPN1, RPN2, RRBP1, RSAD2, RTCB, RTN1, RTN2, RTN3, RTN4, RYR1,
RYR2, RYR3, SACM1L, SAMD8, SAR1B, SARAF, SC5D, SCAP, SCARA3, SCD, SCD5, SCFD1, SDCBP, SDF2L1, SDR16C5, SEC11A, SEC11C, SEC13, SEC16A, SEC16B, SEC22A, SEC22B, SEC22C, SEC23A, SEC23B,
SEC23IP, SEC24A, SEC24B, SEC24C, SEC24D, SEC31A, SEC31B, SEC61A1, SEC61A2, SEC61B, SEC61G, SEC62, SEC63, SEL1L, SELENOF, SELENOI, SELENOK, SELENON, SELENOS, SERINC1, SERINC5, SERP1, SERP2, SERPINH1, SEZ6L,
SEZ6L2, SGK1, SGPL1, SGPP1, SGPP2, SHH, SHISA2, SHISA3, SHISA5, SIGMAR1, SIL1, SLC16A11, SLC17A3, SLC18A1, SLC27A2, SLC27A4, SLC27A5, SLC28A3, SLC33A1, SLC33A2, SLC35B1, SLC35D1, SLC35G1, SLC37A4, SLC39A1,
SLC39A7, SLC51A, SLC9A1, SLC9A6, SLN, SMIM14, SMPD4, SOAT1, SOAT2, SORT1, SPCS1, SPCS2, SPCS3, SPINK5, SPON1, SPPL2A, SPPL2B, SPPL2C, SPPL3, SPTLC1, SPTLC2, SPTLC3, SPTSSA, SPTSSB, SQLE,
SRD5A1, SRD5A2, SRD5A3, SREBF1, SREBF2, SRI, SRL, SRP9, SRPRA, SRPRB, SSR1, SSR2, SSR3, SSR4, STIM1, STIM2, STING1, STS, STT3A, STT3B, STX17, STX18, SUCO, SUMF1, SUMF2,
SURF4, SVIP, SYNE2, SYT6, SYVN1, TAP1, TAP2, TAPBP, TAPBPL, TBC1D20, TBL2, TBXAS1, TECR, TESPA1, TEX261, THBS1, TLCD3B, TLR3, TLR7, TLR8, TLR9, TM6SF2, TM7SF2, TMBIM6, TMC6,
TMC8, TMCC1, TMCO1, TMED1, TMED10, TMED2, TMED3, TMED4, TMED5, TMED6, TMED9, TMEM106C, TMEM109, TMEM129, TMEM132A, TMEM147, TMEM174, TMEM208, TMEM214, TMEM38A, TMEM38B, TMEM43, TMEM67, TMPRSS3, TMTC2,
TMX1, TMX3, TOMM20, TOR1A, TOR1AIP2, TOR1B, TOR2A, TOR3A, TPTE2, TRAF2, TRAM1, TRAM1L1, TRDN, TREX1, TRIM13, TRIQK, TRPM8, TSPO2, TTC9B, TTYH1, TUSC3, TXNDC11, TXNDC12, TXNDC16, TXNDC5,
TYRO3, UBA1, UBE2J1, UBE2J2, UBIAD1, UBQLN4, UBXN1, UBXN4, UBXN7, UBXN8, UCHL1, UFL1, UGGT1, UGGT2, UGT1A1, UGT1A10, UGT1A3, UGT1A4, UGT1A5, UGT1A6, UGT1A7, UGT1A8, UGT1A9, UGT2B10, UGT2B11,
UGT2B15, UGT2B17, UGT2B28, UGT2B4, UGT2B7, UGT3A1, UNC93B1, UPK2, UPK3A, USE1, USP17L2, USP19, VAMP7, VAPA, VAPB, VCP, VKORC1, VKORC1L1, VMA21, VRK2, VTI1A, VTI1B, WFS1, WNT1, WNT3,
WNT3A, WNT4, WNT5A, WNT5B, WNT6, WNT7A, WNT7B, XBP1, XXYLT1, XYLT1, XYLT2, YIF1A, YIPF5, YIPF7, ZDHHC16, ZDHHC6, ZDHHC9, ZFYVE1, ZFYVE27, ZMPSTE24, ZW10

Gene list: endoplasmic reticulum part
Any constituent part of the endoplasmic reticulum, the irregular network of unit membranes, visible only by electron microscopy, that occurs in the cytoplasm of many eukaryotic cells. The membranes form a complex meshwork of tubular channels, which are often expanded into slitlike cavities called cisternae. (Gene Ontology, GO_0044432)
Link: http://amigo.geneontology.org/amigo/term/GO:0044432
